Organism: Mus musculus
Source: MSigDB 2026.2.Mm, GO cellular component

Members (35):
Abca7, Abl2, Adgrb1, Ager, Aif1, Anxa1, Arhgap12, Arhgap25, Bin2, Cdc42se2, Clec4e, Coro1a, Dnm2, Havcr1, Irgm1, Lcp1, Mcoln1, Megf10, Myo1g, Pear1, Pip5k1c, Rab11fip2, Rab31, Rac1, Rack1,
Sh3bp1, Snx5, Syt11, Ticam2, Timd2, Timd5, Timd6, Tlr4, Tnf, Trip10

Set: GOCC_PHAGOCYTIC_CUP
phagocytic cup
Exact source: GO:0001891
